# positive regulation of satellite cell activation involved in skeletal muscle regeneration

Organism: Homo sapiens
Source: Harmonizome dataset GO Biological Process Annotations
Set type: biological process
Association: gene-biological process associations from curated gene annotations
Measurement: association by literature curation

Any process that activates, maintains or increases the frequency, rate or extent of activation of satellite cell involved in skeletal muscle regeneration. The activation of satellite cell is the process that initiates satellite cell division by causing it to move from quiescence to the G1 stage of the cell cycle. The cell swells and there are a number of other small changes. The cells then start to divide. Following cell division the cells will differentiate. (Gene Ontology, GO_0014718)

Genes (2):
SOX15, CAPN3

Link: http://amigo.geneontology.org/amigo/term/GO:0014718
